Gene list: MP_ABNORMAL_IGG2C_LEVEL
Species: Mus musculus
Database: MSigDB 2026.2.Mm, Mammalian Phenotype Ontology
Description: deviation from the normal levels of immunoglobulin class G2c level
Exact source: MP:0020178

Members (18):
- Batf (basic leucine zipper transcription factor, ATF-like)
- Pycard (PYD and CARD domain containing)
- Cd274 (CD274 antigen)
- Cd79a (CD79A antigen (immunoglobulin-associated alpha))
- Il4 (interleukin 4)
- Card11 (caspase recruitment domain family, member 11)
- Rgs13 (regulator of G-protein signaling 13)
- Ftx (Ftx transcript, Xist regulator, non-protein coding)
- Ighg2c (immunoglobulin heavy constant gamma 2C)
- Dlk1 (delta like non-canonical Notch ligand 1)
- Cd36 (CD36 molecule)
- Traf3ip2 (TRAF3 interacting protein 2)
- Nlrp6 (NLR family, pyrin domain containing 6)
- Icos (inducible T cell co-stimulator)
- Niban3 (niban apoptosis regulator 3)
- Btn2a2 (butyrophilin, subfamily 2, member A2)
- Ighg1 (immunoglobulin heavy constant gamma 1 (G1m marker))
- Cr2 (complement receptor 2)
